Organism: Homo sapiens
Source: Harmonizome dataset GO Molecular Function Annotations 2015
Set type: molecular function

Genes (833):
RGS9 WRN HADHB ESPN THY1 ADCY2 HMGN1 GNAI3 KIF6 SYDE1 PPFIA2 ELOC KASH5 JAM3 GNAT2 MTSS1 USH1C HLA-DRA KCTD2 KIF12 CEP57 PCSK2 GNAI1 LAMB3 LAMB2
GNAI2 FAP RNF169 CTR9 CHD4 FRS3 UCHL5 TRIM54 SYNM MAPRE3 ITGA7 NDUFA8 NIPBL GFAP TRIOBP DCN CCAR2 SYBU NEXN KLHL17 KIF3A SNX2 ICAM3 KIF26B AJUBA
GP5 KRIT1 GNA13 MTM1 ATP6V1B1 CEP57L1 EGFR TTN ENG TAGLN3 C8G AP1AR STK11 DDR2 CCN5 FCER1A CLSPN ACVR2A SMARCA1 PODN GMFG ELP3 CARMIL1 KATNAL1 KIF5A
ABI3BP ACTN4 GABARAP CCN6 RRAS CCSER2 MARK4 PEX26 GP6 SVIL STIM1 CTNNA1 CORO1B DOK1 VTN CDK4 LRP1 MMP14 RECQL5 KIF3C KDR TLN1 GAS7 PSRC1 LTBP4
ITGB2 IRS1 TMOD4 RP1 HNRNPC ATR ARRB2 NEFH PMS2 CYFIP1 PKP1 KIF3B IFNA10 S100A8 MARCKS CCDC88A FGF13 BAG6 TSPAN4 TNXB COCH FLT3 SUN2 DOK2 SLC34A1
DOK4 ADAMTS13 PLPP3 FKBP1A KIF24 SLC27A5 SH2B3 TRAF2 RAB32 ACTN2 IFNA4 SACS HRG ICAM1 IFT54 TUBGCP5 CCBE1 TXN2 MYO9B BLOC1S6 SLC6A3 NPNT IFNA7 BAG3 HOOK3
OGG1 RIPK1 RELA SMYD2 ADAM22 KIF27 GAPDH PDGFB MRC2 ACTR2 AIF1 NSF KIF2B HMGA2 JAKMIP3 SPTB COL3A1 VPS41 SMARCD2 LAMB1 TAB1 MID1 DAB2IP SNCA SNX4
CDK5RAP1 NDEL1 KIF1C CIITA MAP1S MAPRE2 PTCH1 MICALL2 CLIP1 FMR1 SCIN UQCRC2 INSL3 KCTD5 MBD3 CTNNB1 PHIP UMOD MYH14 CLIP2 DOK5 MAPK8IP2 KIF20B LRPPRC MED31
MAP4 CETN1 SKA2 NHERF1 SMAD3 LIMA1 MFGE8 MYO7A RAP1A MTHFR SYP IRS2 ADORA1 DOCK2 C8A FCGR2B KHDRBS1 GSK3B GNA11 ADAMTS8 TULP3 YWHAE TLN2 SPARC RELL2
ABL1 APC2 TAGLN2 RNF168 PPIB DYNC1I1 SMARCE1 CETN2 ADAMTS5 SMARCA5 KIF21A IFNA6 MS4A1 ADSS1 ARPC1B KIF25 ITGA1 EPCAM NDE1 SERPINH1 MFAP2 AOC1 TMEM201 PXN ITGA11
KIF13A MYH9 STRN NDRG1 KAT5 HLA-DOA ELP2 ARPC1A PDZK1 SPAG8 ERCC6 REEP1 PLK2 RCC1 CORO6 CAMSAP1 MYH10 GAS2L3 SMARCA4 SMC1A UVSSA NISCH HMGN2 ARL3 ERMN
DOK6 VCP CTSV UQCRC1 FCER1G MUM1 TREX1 SYK SMAD7 GNAZ ADAM15 DCX ITGAL SKAP1 TNNC1 ITGA2B CCN2 ICAM4 AIF1L SKA1 MACROH2A1 MYC ADAM10 SMARCC2 GNA15
RCC2 KIF1B GNA12 PIK3R5 VAPA ZNF326 LGALS3 KRT19 CPS1 H1-8 FSCN3 STRN3 THBS1 EPS8L1 ADAM17 PEX6 CLIP3 TULP1 RARB APC KATNA1 TBC1D5 P3H1 ARID1A RAB38
MAP10 SIRT1 PI4K2A RAE1 FYB1 SEMA7A CGN LZTFL1 ADAM9 NID2 SORBS1 FN1 ARPC3 KIF18A CORO1C RACGAP1 MAP1LC3B2 C1QTNF1 SMARCB1 REEP4 SMAD4 NCKAP1L MMP9 CAMSAP3 TUB
PKNOX2 MAX GNAS MYO1B RBX1 VCAM1 ATP6V0D1 COL5A3 MAP2 BCL2L11 NES CCN1 KIF18B PDCL JCHAIN IFNK FSTL3 VIL1 MAP7D3 SMURF1 ANGPTL3 RAP1B KIF21B IFNB1 CRHR1
ABI2 KIF20A EML1 BIN1 JAKMIP1 SNX1 ADAM2 PTPN1 STARD9 KLRD1 RGS14 CFLAR LYN ABL2 MTUS2 KIF9 YWHAZ DNM2 CCN3 IFNA16 APEX1 MAP1LC3A DDR1 GNAL ICAM2
PRNP HMGN3 CD3G CTSL CD226 RIPK3 ELP1 CHP1 CCN4 MAP1LC3C VPS16 TPGS1 MMP13 ADAM11 PPARA KIF11 RPH3A SYNE1 MYO10 RPAIN SMC3 TULP2 DSPP ITGA3 UTRN
RPRD1B PICK1 ITGB1BP2 KIF16B FST GNA14 CDC73 TGFBI RCSD1 MLPH SFRP2 MYH8 TSN KIF23 PCOLCE2 GNAT1 PTPRF DLG4 FCGR1A CXADR UQCRFS1 SYNE2 SMYD3 CAMSAP2 PPP1R9A
ULK1 MAPRE1 ADRA2A KIF15 EMP2 ATP1B1 STRN4 MBD2 CENPE FCGR3A PSMF1 NFYB TLL1 CD9 CCDC87 S1PR2 WHAMM HLA-DMB TRPV4 KIF2C AMBP HSP90AB1 ATM HMGN4 ZNHIT1
ADAM23 SRC FNTA HLA-DRB1 PAF1 ANXA7 KIF4A COL14A1 ACTN3 ARPC5 JAML PDX1 ACVR2B IGF1 SIX2 ACTB NCOA1 MYO16 H3-5 MYH3 NRAS ST13 KLRC2 CD300LG HADHA
NCKAP1 IFNW1 ANXA11 DOK7 SCAP ARPC2 ANKRD54 FYN TPPP MSH2 MAPT SHC1 PDPK1 H2AZ1 CALR TPR MAP1LC3B GABARAPL1 HDAC1 ING2 ITGB6 EML2 DST SLC6A4 THRA
DAG1 SMARCC1 LRRC15 TELO2 CRTAP KIF26A KATNB1 IFNA5 FLNC PKP2 KIF4B ECM2 UBD PIK3R1 C8B CLASP1 ILK HDAC6 USH2A IRS4 MYO18A ADD2 GABARAPL2 NEIL2 CD151
KIF13B CENPH GATAD2B DBNL KIF5B MYO3A KIF14 KRT14 MADCAM1 OTOF TNFRSF1A NFKBIA HTR2A ACVR1B FBLN5 EGFL6 TMOD1 GRB10 PFKP TUBGCP6 VWF DNM1 CD74 HSPA8 PDGFA
SREBF1 WASF1 LCK EDIL3 KATNAL2 HDAC2 ITGB1BP1 ITGA10 ACVR1 MAP6 CAPN6 LASP1 SNX9 PANX1 PLS1 CDKN1A MID2 NR0B2 ITGA6 KIFC2 RPTOR CEP131 GNAO1 RBBP4 PTPN11
ELP4 ATG101 RNF4 PCNA IFNA21 CD44 JAKMIP2 ERCC8 CTSB GNAQ LUM COMP CLASP2 CTSS VRK1 SPAST MYL4 KAT2B COL5A1 LMBRD1 IFNA14 COL16A1 MAP1B SIN3A ANTXR1
KRAS RNF40 KIF19 CIB2 TUBB IFNE PAFAH1B1 MYO1D UHRF1 COXFA4 HLA-DOB PCF11 SHROOM3 FSCN1 MTCL1 FLCN FCAR FRS2 SBDS ACVRL1 CALY YWHAB HMGN5 BCKDHB DMP1
RTRAF CORO2B ADGRG1 CEBPA HSP90AA1 MYO1E NEBL FCGR1BP FGR MACF1 WAC KIF7 CAV3 MAP1A ABI1 FCHO1 TAPBPL FMNL1 ARHGEF2 BIRC5 NEFM PEX1 LCP1 CRYAB S1PR3
PIP CEP350 RBM10 COL4A3 CRIPT CAPZB IFNA17 NME4 SGIP1 CD81 ACTL6A UXT SPDL1 CTNNA3 TRADD HSD17B12 ITPRID2 COG2 SLC25A3 SPTBN1 ITGB1 SHROOM2 ADRM1 MB21D2 CORO2A
PLK1 PEX14 NUSAP1 IQGAP1 PSMG1 IGF1R THBS4 SYNE3 MLKL GNB2 ACTN1 TMED10 ITGA2 NID1 MS4A2 L3MBTL1 FADD SHANK1 MLC1 NDUFA9 DOK3 PGAM5 FCGR3B KLC3 PSMD14
KIF2A HP1BP3 CASP8 CORO1A KIFC1 ADM2 FCER2 MAP6D1 VPS28 GLI1 PTPN2 CTSH MYSM1 NOC2L UFD1 SRGN PKM CD3E ITGA5 AGO1 ICAM5 GPNMB PAK1 IGF2 BCAP31
KIF17 MUTYH RAB11A CDK5RAP2 IFNA2 AGO2 VAPB GNB1 KLRC1 KIF1A ACTR3 MAST2 TAGLN CTSK ACHE FSCN2 TGFBR3 PCOLCE SHROOM1 GMFB INS MSH6 ATF1 ENPP1 MTA2
S100A9 MED1 SHARPIN CTNNA2 LCA5 FERMT3 IFNA8 CCND1 LACRT ERBIN KRT8 FCGRT CDKN1B NUMA1 PRC1 SPTA1 VIM BHMT KIF22 GNAT3 LDLRAP1 APBA1 IST1 GNB4 FCGR2C
CTNNAL1 KIFC3 WASF2 FLNA ITGB5 MYO6 USP14 EZR L1CAM IQGAP2 CEP290 ADD1 ESM1 ASPN ITGA9 FCGR2A KIF5C PTK2B TIMP2 MLH1 C6orf15 PTEN DAB2 LRRN3 AAK1
MYH11 SHROOM4 POLB LAMA5 KRT74 BRK1 TNN ZNF207

Gene list: protein complex binding
Interacting selectively and non-covalently with any protein complex (a complex of two or more proteins that may include other nonprotein molecules). (Gene Ontology, GO_0032403)
Link: http://amigo.geneontology.org/amigo/term/GO:0032403
